# Cowpox virus CPXV209 protein (gene: CPXV209 CDS)

Organism: Homo sapiens
Source: Enrichr library Virus-Host PPI P-HIPSTer 2020
Set type: human proteins that interact, or are predicted to interact, with a virus or viral protein
Resource: http://phipster.org/

Genes (167):
PSG2, CEACAM4, IGSF9, CADM4, ADAMTSL1, IGFBP7, ATP1B1, MYOT, CLMP, RTN4RL2, IL18BP, YWHAE, PDGFB, LRRC24, LRFN1, BAG3, DCC, IL1R2, VSIG10, FSTL4, YWHAH, VSTM2L, YWHAG, NCAM1, B2M,
TTR, MYLK, HMCN2, LAIR2, EVL, LINGO1, UBD, GP1BA, PSMD4, HLA-DMA, ALPK2, FLNC, LILRB5, PSG8, MYBPC3, ESAM, YWHAB, TP53, CD200R1, CADM3, MYBPC2, TRA, PDGFD, KIR3DL2, TTN,
NCR1, TCAP, RELA, SMAD3, IGLON5, LILRB1, SIGLEC6, SIGLEC11, FLT1, OPCML, VEGFA, KIR2DL1, YWHAZ, SUMO2, L1CAM, PALLD, FASLG, SIGLEC1, SIRT1, IGSF9B, YWHAQ, UNC5C, TRDC, NPM1, ROBO3,
FLNA, HMCN1, BCAM, HSPA5, STAT1, JAM2, ADGRA3, ROR2, APP, FCRL1, KALRN, TIE1, CRLF1, CRLF2, MYBPHL, PXDN, RTN4RL1, KAZALD1, GRB2, DSCAM, SQSTM1, MYH9, ITGA4, CEACAM16, IL7R,
GP5, TMIGD1, CADM2, CD8A, ARRB2, IGF1R, LILRA5, MSN, CEACAM21, PTPRC, ICAM1, VCAM1, EPS15, LILRB4, TARM1, LSAMP, LINGO3, DIAPH1, SRPK2, USH2A, STAT3, HGS, TRGV3, UIMC1, ALPK3,
HSPG2, ATM, CALR, CPN2, MYPN, EGFR, FN1, IL1B, SPEG, IL1RAPL2, FAT4, LRFN4, TRGC2, UBC, TLR10, CTNNB1, NRG2, CEACAM19, JAM3, CD4, SRC, MXRA8, IL36G, PKD1, EPHA4,
FCGR2A, VEGFB, CDH1, EPHA7, IL1RAP, MYBPC1, SIGLECL1, TYRO3, IGSF1, MERTK, CSNK2A1, EP300, EZR, MYOM1, HEPACAM, FCRLA, PGF
